# Potocki-Shaffer syndrome

Organism: Homo sapiens
Source: Enrichr library Rare Diseases AutoRIF Gene Lists
Set type: genes associated with a disease
Resource: https://amp.pharm.mssm.edu/geneshot/

Genes (26):
ZNF217, WT1, PEX16, NAV1, HDAC1, EFNB1, MSX2, SLC35C1, SCN3A, MYBPC3, GTF2I, RAG1, ALX4, ZMYM3, KDM1A, PAX6, BRAF, ALX1, MAPK8IP1, HDAC2, PHF21A, EXT2, CRY2, FOXE3, ZMYM2,
ALX3
